Organism: Mus musculus
Source: Enrichr library KEGG 2019 Mouse
Set type: genes taking part in a curated pathway
Resource: https://www.kegg.jp/

Genes (51):
Atr, Fanci, Poli, Fancg, Mlh1, Fanca, Polh, Polk, Fancm, Rev1, Brca1, Atrip, Brca2, Ercc4, Fancd2, Rev3l, Fancc, Rpa2, Telo2, Hes1, Eme2, Rpa3, Usp1, Eme1, Pms2,
Top3a, Slx4, Rmi1, Fancl, Cenps, Brip1, Faap24, Rmi2, Fancf, Ube2t, Blm, Faap100, Slx1b, Poln, Ercc1, Mus81, Rad51c, Fancb, Palb2, Top3b, Rad51, Wdr48, Rpa1, Cenpx, Fan1,
Fance

Gene set: Fanconi anemia pathway
